# Alprostadil

Organism: Homo sapiens
Source: Harmonizome dataset DrugBank Drug Targets
Set type: drug
Association: protein-drug associations by manual literature curation
Measurement: association by literature curation

Genes (7):
ABCC4 ABCC5 PTGER1 PTGER2 SLCO2A1 SLCO2B1 SLCO3A1

Link: http://www.drugbank.ca/drugs/DB00770
